microRNA set: GCUGAUC
Species: Sus scrofa
Database: miEAA, miRBase Seed family mature

microRNAs (1):
- ssc-miR-9849-5p
